microRNA set: ubiquitin-like protein ligase binding
Species: Homo sapiens
Database: miEAA, miRPathDB GO Molecular function mature

microRNAs (65):
hsa-let-7b-5p, hsa-miR-100-5p, hsa-miR-106b-3p, hsa-miR-106b-5p, hsa-miR-125a-5p, hsa-miR-125b-5p, hsa-miR-1278, hsa-miR-135a-5p, hsa-miR-135b-5p, hsa-miR-139-5p, hsa-miR-140-5p, hsa-miR-145-5p, hsa-miR-146a-5p, hsa-miR-149-5p, hsa-miR-155-3p, hsa-miR-155-5p, hsa-miR-15a-5p, hsa-miR-15b-5p, hsa-miR-16-5p, hsa-miR-17-5p, hsa-miR-182-5p, hsa-miR-183-5p, hsa-miR-193b-3p, hsa-miR-195-5p, hsa-miR-196b-5p,
hsa-miR-199a-5p, hsa-miR-200c-5p, hsa-miR-205-5p, hsa-miR-208a-3p, hsa-miR-208b-3p, hsa-miR-20a-5p, hsa-miR-21-5p, hsa-miR-212-3p, hsa-miR-221-3p, hsa-miR-222-3p, hsa-miR-223-3p, hsa-miR-27a-3p, hsa-miR-3175, hsa-miR-324-5p, hsa-miR-331-3p, hsa-miR-34a-5p, hsa-miR-361-5p, hsa-miR-3658, hsa-miR-378a-3p, hsa-miR-423-5p, hsa-miR-424-5p, hsa-miR-484, hsa-miR-491-5p, hsa-miR-497-5p, hsa-miR-503-5p,
hsa-miR-518c-3p, hsa-miR-518f-3p, hsa-miR-550a-3p, hsa-miR-5702, hsa-miR-605-5p, hsa-miR-615-3p, hsa-miR-6507-3p, hsa-miR-663a, hsa-miR-6732-5p, hsa-miR-708-5p, hsa-miR-744-5p, hsa-miR-877-5p, hsa-miR-92a-3p, hsa-miR-93-5p, hsa-miR-935
